Transcription factor: ZNF598 (zinc finger protein 598, E3 ubiquitin ligase)
Species: Homo sapiens
Database: ChEA3 tissue library, urinary
Content: genes co-expressed with the factor in samples of this tissue

Co-expressed genes (300):
ADIPOR1P2, ESRRAP1, RBM20, NBPF17P, PKD1P6, BICC1, SLC25A1P3, CEP57L1P1, GBP1P1, EEF1A1P2, GJD2, FKBP4P6, ZNF703, AC002069.5, PKNOX2, RPL7AP73, EIF4A1P7, NXT1P1, KSR1P1, AC009299.5, AC006538.4, HMGB1P48, ZNF574, DNAJB5P1, RNPS1P1,
INSM1, AJM1, NPM1P14, PRR18, HNRNPFP1, FEM1AP2, CDC42SE1, RPS2P52, RP11-41L14.1, RP11-710M11.1, FAM90A14, RPL4P5, CTD-2033A16.2, AC003006.7, AC037459.4, ACTBP8, RPL5P7, GBX2, MKNK2P1, SEPTIN7P4, RP6-186E3.1, RP11-552E4.2, RP11-166J5.1, RP11-90H3.1, SEPTIN7P5,
HSPA8P8, PBX2P1, ZFP64P1, RP11-296P7.4, RP5-1107A17.2, RP5-1128N12.2, AL050303.12, RP11-227D13.2, NHP2P2, POM121L3P, RP11-2C24.5, RPS2P45, TUBBP1, RPL7P54, FAM90A8, NUTF2P8, RP11-356O22.4, AC002310.13, ACTG1P16, POM121L8P, KRT18P42, FRMD8P1, RP3-469D22.1, HNRNPCL3, RP1-309K20.6,
RP11-296L22.7, FEM1AP1, CCT6P4, CTB-33G10.1, HMX1, GSC2, HMGB2P1, PIEZO1P2, RP11-496I2.4, RP11-627K11.1, RP11-713C19.2, FSCN1P1, CHCHD2P6, RP11-395C17.1, AP000354.2, GAPDHP2, FCGR2A, RP5-827C21.1, LRFN1, PPP1R26P1, KRT18P25, RP11-274J15.2, ZNF807P, FAM90A9, PRELID3BP6,
AC098826.4, RP11-377D9.1, KCNJ18, NF1P5, HOMER2P2, ERICH3, RPL27AP5, VRK3, CTD-2571E19.3, METTL8P1, LPCAT2BP, FAM90A5, RPL21P127, SMIM45, AC093698.1, LMTK1, SCAF1, WBP1LP6, TUBB8P4, TBPL2, NBPF13P, BCLAF1P1, BCAR1P1, FOXO3B, FOXD1,
GNG13, BHLHA9, EPHA8, URB2, ZXDA, RP11-261C10.8, RP11-6K23.1, RP11-533F5.2, FAM90A3, RSPH6A, TNRC18P3, MAPK8IP2, MRPS21P6, RP11-476M19.1, AC092170.1, RP11-552O4.2, RP11-361F15.5, AC127383.1, CAPN15, KRT18P17, ZNF282, FOXB1, KIF26A, XRCC6P2, RP11-561B11.1,
RP5-837M10.1, SKI, PHB1P11, SCAND3, RP11-424C20.2, RPSAP10, EEF1GP5, P2RY11, RPS26P28, RPL9P18, PGGT1BP2, MAP3K10, ALG1L14P, RP11-278L15.6, RPS2P6, AC090958.1, RP11-467L19.11, ATP5F1AP3, HNRNPCL4, RP11-125H8.1, RP3-347M6.2, RPSAP46, PAICSP6, MKRN4P, ANP32D,
H2AC3P, CCDC166, AC012354.8, EIF4BP8, RP11-274J2.1, NOXO1, ATP1A3, ARHGDIA, KRT18P8, CTD-2375G15.1, FAM90A16, AC011530.4, FASTK, SETD1B, SPHAR, RP11-463C8.4, OSTF1P1, GUCA1B, CCT7P2, MBD3, EEF1A1P8, NTN3, PHB1P3, RP11-405A12.1, MNX1,
RP11-83J16.1, CTU1, GJC2, HERC2P10, CICP20, ZNF37CP, SOCS7, RP11-12D5.5, KMT2B, PRR12, FRG2EP, YY1, PGAM1P9, TCAF1P1, RP11-51L5.3, DUS3L, ZC3H4, CASKIN1, RP11-366M4.1, LRP3, RPL32P31, PAK4, ISL2, KIF4B, RP11-254A17.1,
NBPF25P, ZNF536, ATF4P4, RP11-528A10.1, PROB1, ELK2AP, RP11-206P5.2, RGS9BP, NF1P7, GRIN3B, PPIAP25, NTF6A, RPSAP4, PARP1P1, SH2B2, TMEM105, GAPDHP1, FBXL19, HSP90AA4P, CDC20P1, AC021016.7, HSP90AA2P, TUBBP10, UBL4B, RP11-388M20.7,
AC003002.4, NPM1P33, RCC2P7, ZNF646, RP11-889L3.1, ETF1P1, LMTK2, TIGD5, RPL3P10, RP11-578F21.10, NUP210P1, UTF1, POM121L4P, RPSAP2, DRD4, PRRC2A, TLX1, TMEM240, TNRC18, AKR1D1P1, SKOR1, RP11-1H8.4, YAP1P1, FBXL14, TBL3,
TOX4P1, TLX3, FEV, HNRNPA1P47, AC129492.1, ZNF787, KRT8P23, BRD9P2, SDK2, RP11-289I10.2, RPS24P13, RP11-261C10.7, FOXI3, RP11-333A23.2, LHFPL4, KRT18P37, SETSIP, RP11-14K2.1, APC2, GPSM1, RP11-276H19.4, AC002310.11, EEF1GP4, CTD-2194F4.2, KRT8P7
